L3MBTL2 (L3MBTL histone methyl-lysine binding protein 2) (part 2 of 2)
Homo sapiens, TFLink, small- and large-scale evidence

Targets, continued:
MTLN MTMR10 MTMR12 MTMR14 MTMR2 MTMR4 MTMR7 MTMR9 MTNR1A MTO1 MTPAP MTR MTRES1 MTREX MTRF1L MTRR MTSS2 MTUS1 MTX1 MTX2 MTX3 MUC1 MUC3A MVB12A MVD
MVK MXD1 MXD3 MXD4 MXI1 MXRA7 MYADM MYB MYBBP1A MYBL1 MYBL2 MYCBP MYCBP2 MYCN MYDGF MYEF2 MYEOV MYG1 MYH10 MYH9 MYL5 MYL6 MYL6B MYLIP MYMK
MYNN MYO15B MYO18A MYO18B MYO19 MYO1B MYO1C MYO1D MYO1E MYO3A MYO5A MYO5B MYO5C MYO9B MYOCD MYOCOS MYOM2 MYOM3 MYPOP MYRF MYRIP MZF1 MZT1 MZT2A N4BP2
N4BP3 NAA10 NAA15 NAA25 NAA30 NAA40 NAA50 NAA60 NAAA NAB2 NABP1 NABP2 NACA2 NADK NADK2 NAE1 NAF1 NAGA NAGK NAGLU NAGPA NAIF1 NAMPT NANP NANS
NAPA NAPEPLD NAPG NAPSA NARF NARS2 NAT10 NAT9 NAV2 NAXD NAXE NBEA NBEAL1 NBN NBPF1 NBPF11 NBPF15 NBPF19 NBPF3 NBPF9 NBR1 NCAM1 NCAPD2 NCAPD3 NCAPG
NCAPH NCAPH2 NCBP2 NCBP2AS2 NCCRP1 NCK1 NCKAP5L NCOA2 NCOA3 NCOA4 NCOA5 NCOA6 NCOA7 NCOR1 NCOR2 NCR3LG1 NDC1 NDE1 NDFIP1 NDFIP2 NDRG1 NDRG2 NDRG3 NDST2 NDST3
NDUFA10 NDUFA11 NDUFA12 NDUFA13 NDUFA5 NDUFA6 NDUFA9 NDUFAB1 NDUFAF4 NDUFAF5 NDUFAF6 NDUFB10 NDUFB11 NDUFB2 NDUFB6 NDUFC1 NDUFC2 NDUFC2-KCTD14 NDUFS3 NDUFV1 NDUFV3 NEBL NECAB2 NECAB3 NECAP1
NECAP2 NECTIN1 NECTIN2 NEK1 NEK11 NEK3 NEK7 NEK8 NEK9 NELFA NELL2 NEMF NEMP1 NEMP2 NET1 NETO2 NEU3 NEURL2 NEURL4 NEUROD1 NF2 NFATC1 NFATC2IP NFATC3 NFATC4
NFE2L1 NFE2L2 NFIA NFIB NFIC NFIL3 NFIX NFKB1 NFKB2 NFKBIA NFKBIL1 NFKBIZ NFU1 NFXL1 NFYB NFYC NGLY1 NGRN NHLRC2 NHLRC3 NHSL1 NIBAN1 NIBAN2 NIBAN3 NICN1
NINJ1 NINJ2 NIPA1 NIPA2 NIPSNAP1 NIPSNAP2 NISCH NKAIN1 NKIRAS1 NKPD1 NKTR NKX2-1 NKX2-2 NKX3-2 NLE1 NLGN1 NLN NLRC5 NLRP1 NLRP11 NLRP14 NLRP4 NME1 NME2 NME4
NME6 NME9 NMNAT3 NMRAL1 NMT1 NMT2 NMUR1 NNT NOA1 NOB1 NOC3L NOCT NOD1 NOD2 NOL10 NOL4 NOL6 NOL7 NOL8 NOL9 NOM1 NOMO2 NONO NOP10 NOP14
NOP16 NOP2 NOP53 NOP56 NOP9 NOPCHAP1 NOS1AP NOS3 NOTCH2 NOTCH2NLA NOTUM NOX5 NOXO1 NPAS2 NPAT NPC1 NPEPPS NPFFR2 NPHP3 NPHS1 NPL NPM1 NPM2 NPRL2 NPRL3
NPTN NPW NPY1R NQO2 NR1D1 NR1D2 NR1H2 NR2C1 NR2C2 NR2C2AP NR2F2 NR3C1 NR3C2 NR4A1 NR4A2 NRARP NRAS NRBF2 NRBP1 NRBP2 NREP NRF1 NRIP3 NRL NRM
NRROS NRSN2 NRXN2 NSA2 NSD1 NSD2 NSD3 NSMAF NSMCE2 NSMCE4A NSUN2 NSUN3 NSUN5 NT5C NT5C3A NT5C3B NT5DC3 NT5M NTHL1 NTNG2 NTRK1 NTRK2 NUAK2 NUB1 NUBP1
NUBP2 NUBPL NUCB1 NUCB2 NUCKS1 NUCLEOLIN NUDC NUDCD1 NUDCD2 NUDT1 NUDT11 NUDT16 NUDT16L1 NUDT19 NUDT2 NUDT4 NUDT4B NUDT5 NUDT6 NUDT7 NUDT9 NUF2 NUFIP1 NUFIP2 NUMA1
NUMBL NUP107 NUP133 NUP155 NUP160 NUP205 NUP210 NUP214 NUP35 NUP37 NUP42 NUP50 NUP54 NUP58 NUP62 NUP85 NUP88 NUP93 NUP98 NUPR1 NUS1 NUTM1 NVL NWD2 NXN
NXNL2 NXPE3 NXPH1 NXPH4 NXT1 NYAP1 OAF OARD1 OAS3 OAT OBI1 OBSCN OBSCN-AS1 OBSL1 OCA2 OCEL1 OCIAD1 OCRL ODAD1 ODC1 ODF2 OFD1 OGA OGDHL OGFOD2
OGFOD3 OGFRL1 OLA1 OLFM2 OLFML2B OLIG2 ONECUT1 OPA1 OPA3 OPN3 OPRL1 OR2A12 ORAI1 ORC2 ORC5 ORMDL1 OSBP OSBP2 OSBPL10 OSBPL3 OSBPL6 OSBPL8 OSBPL9 OSCP1 OSGEPL1
OSGIN1 OSGIN2 OSTM1 OTOA OTOP2 OTUB2 OTUD3 OTUD4 OTUD6A OTUD6B OTULIN OTX1 OXA1L OXCT1 OXSM OXSR1 P2RX2 P2RX5 P3H1 P3H3 P3H4 P4HA1 P4HA3 P4HB P4HTM
PA2G4 PAAF1 PAAT PABIR1 PABPC1 PABPC4 PABPN1 PACC1 PACRG PACRGL PACSIN1 PACSIN2 PACSIN3 PADI4 PAFAH1B1 PAFAH1B2 PAFAH1B3 PAGE1 PAGE2B PAGE4 PAGE5 PAH PAICS PAIP2 PAK1
PAK1IP1 PALB2 PALM2AKAP2 PALM3 PAM PAM16 PAN2 PAN3 PANK2 PANK4 PANX1 PAOX PAPOLA PAPPA PAPSS2 PAQR3 PAQR9 PARD3B PARG PARK7 PARN PARP1 PARP12 PARP15 PARP16
PARP2 PARP6 PARP9 PARPBP PARVB PATL1 PATZ1 PAWR PAX6 PAXBP1 PAXX PBK PBRM1 PBX1 PBX3 PBX4 PC PCBD2 PCBP1 PCBP3 PCBP4 PCCB PCDH1 PCDH12 PCDH7
PCDH8 PCDHGA1 PCDHGA4 PCDHGA8 PCDHGC3 PCED1B PCGF2 PCGF3 PCGF6 PCK1 PCLAF PCMTD1 PCMTD2 PCNP PCNX3 PCNX4 PCOLCE PCSK4 PCSK6 PCSK9 PCYOX1 PCYOX1L PDCD1 PDCD2 PDCD2L
PDCD6IP PDCD7 PDCL PDE12 PDE2A PDE3B PDE4A PDE4B PDE6D PDE6G PDE7A PDE9A PDF PDGFA PDGFB PDHB PDIA3 PDIA4 PDIA5 PDIA6 PDIK1L PDK1 PDK2 PDK3 PDK4
PDLIM1 PDLIM2 PDP1 PDPR PDS5A PDS5B PDSS2 PDX1 PDXP PDZD2 PDZD7 PDZD8 PDZD9 PEAK1 PEAK3 PEBP4 PEDS1 PEDS1-UBE2V1 PEF1 PELI2 PELI3 PELP1 PEMT PER1 PER2
PER3 PES1 PET100 PET117 PEX1 PEX10 PEX11G PEX13 PEX14 PEX2 PEX26 PEX5 PEX6 PEX7 PFDN1 PFDN6 PFKFB2 PFKFB3 PFKL PFKP PFN1 PFN2 PFN4 PGAM1 PGAM5
PGAP2 PGAP4 PGAP6 PGBD1 PGBD3 PGBD4 PGBD5 PGC PGCKA1 PGD PGF PGGHG PGGT1B PGK1 PGLS PGP PGR PGRMC1 PGRMC2 PHACTR1 PHACTR2 PHACTR4 PHAF1 PHB1 PHC1
PHC2 PHETA1 PHF1 PHF10 PHF14 PHF19 PHF20 PHF20L1 PHF3 PHF5A PHF6 PHF7 PHF8 PHKB PHKG2 PHLDA3 PHLDB1 PHLPP2 PHOSPHO1 PHPT1 PHRF1 PHTF2 PHYH PHYHIPL PI4K2B
PI4KA PIAS1 PIAS2 PIAS4 PIBF1 PICK1 PIDD1 PIERCE2 PIEZO1 PIGB PIGBOS1 PIGC PIGF PIGG PIGH PIGL PIGP PIGT PIGU PIGW PIGX PIGZ PIH1D1 PIK3AP1 PIK3C2B
PIK3CB PIK3CD PIK3IP1 PIK3R3 PIK3R4 PIKFYVE PIM2 PIM3 PIMREG PIN1 PINK1 PINX1 PIP4K2A PIP4K2C PIP4P1 PIP5K1A PIP5KL1 PITHD1 PITPNA PITPNC1 PITPNM1 PITPNM3 PITRM1 PITX1 PITX3
PIWIL4 PKD1L2 PKD2 PKD2L2 PKIA PKIB PKN1 PKN3 PKNOX1 PKP3 PKP4 PLA2G15 PLA2G4C PLAAT1 PLAAT3 PLAAT4 PLAC1 PLAGL1 PLAUR PLBD1 PLCB2 PLCG1 PLCG2 PLCL2 PLD1
PLD3 PLEC PLEKHA1 PLEKHA2 PLEKHA4 PLEKHB2 PLEKHF1 PLEKHF2 PLEKHG4 PLEKHG5 PLEKHG6 PLEKHJ1 PLEKHM1 PLEKHM3 PLEKHO1 PLIN2 PLK2 PLK3 PLK4 PLOD2 PLOD3 PLPP2 PLPP3 PLPP7 PLPPR5
PLSCR1 PLSCR3 PLXDC1 PLXDC2 PLXNA2 PLXNB1 PM20D2 PMAIP1 PMF1 PMM1 PMM2 PMP22 PMPCA PMPCB PMS1 PMS2 PMVK PNISR PNKP PNMA3 PNMA6E PNMA8A PNMT PNP PNPLA3
PNPLA7 PNPLA8 PNPO PNPT1 PNRC1 PNRC2 POC1B POC1B-GALNT4 POC5 PODXL2 POFUT3 POGK POGLUT1 POGLUT2 POGLUT3 POGZ POLA2 POLD1 POLD2 POLD3 POLDIP2 POLE2 POLE3 POLE4 POLI
POLK POLL POLM POLR1B POLR1D POLR1E POLR1F POLR1H POLR2A POLR2B POLR2C POLR2H POLR2I POLR2J POLR2J2 POLR2J3 POLR2M POLR3A POLR3C POLR3D POLR3G POLR3H POLRMT POM121C POMGNT2
POMK POMT1 POMT2 PON2 PON3 POP5 POP7 POPDC1 POPDC2 POR POT1 POTEF POU2F1 POU2F2 POU3F1 POU3F2 POU4F1 POU6F1 POU6F2 PPA1 PPAN PPARA PPARGC1B PPAT PPCS
PPDPF PPEF1 PPFIA1 PPFIA3 PPFIA4 PPFIBP1 PPHLN1 PPIA PPID PPIE PPIH PPIL6 PPM1A PPM1B PPM1E PPM1F PPM1G PPM1H PPM1K PPM1L PPM1M PPM1N PPME1 PPP1CA PPP1CB
PPP1CC PPP1R11 PPP1R12C PPP1R13B PPP1R14A PPP1R14B PPP1R14C PPP1R16A PPP1R18 PPP1R1A PPP1R21 PPP1R36 PPP1R37 PPP1R3B PPP1R3D PPP1R3E PPP1R3F PPP1R9A PPP2CA PPP2CB PPP2R2A PPP2R2D PPP2R3B PPP2R3C PPP2R5A
PPP2R5C PPP3CA PPP3CC PPP3R1 PPP4R1 PPP4R2 PPP4R3A PPP4R3B PPP4R4 PPP6C PPP6R1 PPP6R2 PPT1 PPWD1 PRADC1 PRAF2 PRAM1 PRC1 PRCC PRCP PRDM1 PRDM10 PRDM11 PRDM15 PRDM16
PRDM2 PRDM4 PRDM9 PRDX3 PRDX4 PRDX6 PRELID1 PRELID2 PRELID3A PREP PREPL PREX1 PRF1 PRICKLE3 PRIM1 PRIM2 PRKAA1 PRKAA2 PRKAB2 PRKACA PRKACB PRKAG1 PRKAG2 PRKAR1A PRKAR1B
PRKAR2A PRKAR2B PRKCA PRKCB PRKCE PRKCQ PRKCZ PRKD2 PRKDC PRKG1 PRKN PRMT2 PRMT2IP PRMT3 PRMT6 PRMT7 PROCA1 PROCR PROK2 PROKR1 PRORP PROSER1 PROSER2 PROX1 PRPF18
PRPF19 PRPF3 PRPF31 PRPF38B PRPF4 PRPF40B PRPF6 PRPF8 PRPS2 PRPSAP1 PRPSAP2 PRR11 PRR13 PRR14 PRR16 PRR3 PRR35 PRR5 PRR5-ARHGAP8 PRR5L PRRC1 PRRC2A PRRC2B PRRT2 PRRT3
PRSS16 PRSS21 PRSS23 PRSS38 PRSS45P PRSS50 PRTFDC1 PRUNE2 PRXL2A PRXL2B PRXL2C PSCA PSD PSD3 PSD4 PSEN2 PSENEN PSG6 PSIP1 PSMA1 PSMA3 PSMA5 PSMB3 PSMB8 PSMB9
PSMC1 PSMC2 PSMC4 PSMC6 PSMD13 PSMD14 PSMD3 PSMD4 PSMD5 PSMD7 PSMD9 PSME1 PSME3 PSME4 PSMF1 PSMG1 PSMG4 PSORS1C1 PSPC1 PSPH PSTK PSTPIP1 PTBP1 PTBP2 PTCD1
PTCH1 PTDSS1 PTDSS2 PTEN PTGDS PTGER2 PTGES2 PTGES3 PTGES3L PTGFRN PTH2R PTHLH PTK2B PTK7 PTMA PTOV1 PTP4A1 PTP4A2 PTP4A3 PTPA PTPDC1 PTPMT1 PTPN12 PTPN18 PTPN21
PTPN4 PTPRA PTPRB PTPRF PTPRG PTPRK PTPRN2 PTPRS PTPRU PTPRZ1 PTTG1IP PUDP PUF60 PUM1 PUM2 PURA PURB PURG PUS1 PUS10 PUS7 PUSL1 PWP1 PWWP2A PWWP3A
PWWP3B PXDC1 PXK PXMP2 PXMP4 PXN PXT1 PXYLP1 PYCARD PYCR1 PYCR2 PYCR3 PYGB PYGL PYGM PYGO1 PYROXD1 PYROXD2 PYURF QKI QNG1 QPCT QPCTL QRFP QRFPR
QSER1 QSOX2 QTGAL QTMAN QTRT2 R3HCC1 R3HDM1 R3HDM2 RAB10 RAB11A RAB11FIP3 RAB11FIP5 RAB14 RAB18 RAB1A RAB20 RAB21 RAB24 RAB26 RAB27A RAB29 RAB2A RAB32 RAB33B RAB35
RAB36 RAB39A RAB3C RAB3D RAB3GAP2 RAB3IL1 RAB40B RAB40C RAB42 RAB4A RAB5IF RAB7A RAB8A RAB9B RABEP2 RABGEF1 RABGGTA RABGGTB RABL2B RABL6 RAC3 RACGAP1 RACK1 RAD17 RAD18
RAD21 RAD21L1 RAD23A RAD50 RAD51 RAD51AP1 RAD51C RAD51D RAD52 RAD54B RAD54L RAD9A RAD9B RADIL RAE1 RAI14 RALGDS RALGPS1 RALGPS2 RAMAC RAN RANBP1 RANBP10 RANBP17 RANBP2
RANBP3 RANBP9 RANGAP1 RAP1B RAP1GDS1 RAP2B RAP2C RAPGEF2 RAPGEF3 RAPGEF5 RAPGEF6 RAPGEFL1 RARA RARS2 RASA1 RASAL2 RASD2 RASGEF1B RASGEF1C RASGRF1 RASGRP1 RASGRP3 RASIP1 RASL10B RASL11A
RASL11B RASSF1 RASSF4 RASSF6 RASSF7 RASSF8 RAVER2 RAX RBAK RBAK-RBAKDN RBBP4 RBBP5 RBBP7 RBBP8 RBFOX2 RBFOX3 RBIS RBKS RBL1 RBL2 RBM10 RBM12 RBM12B RBM14 RBM15
RBM15B RBM18 RBM25 RBM26 RBM27 RBM28 RBM3 RBM33 RBM38 RBM39 RBM4 RBM43 RBM45 RBM46 RBM48 RBM6 RBM7 RBM8A RBMXL3 RBP5 RBPJ RBPJL RBSN RBX1 RC3H1
RCAN1 RCAN3 RCBTB2 RCC2 RCCD1 RCL1 RCN1 RCN2 RCN3 RCOR3 RDH10 RDH13 RDM1 RECQL RECQL5 REDIC1 REEP4 REEP6 RELL1 RELL2 RELN RELT REPIN1 REPS1 RERE
RERG RESF1 RETREG2 RETREG3 REV1 REX1BD REXO2 REXO4 RFC1 RFC2 RFC3 RFC4 RFC5 RFESD RFK RFWD3 RFX2 RFX3 RFX4 RFX5 RGCC RGL1 RGL2 RGMA RGMB
RGPD2 RGS10 RGS11 RGS12 RGS14 RGS16 RGS19 RGS2 RGS20 RGS3 RGS5 RGS9 RGS9BP RHAG RHBDD1 RHBDD2 RHBDD3 RHBDF1 RHBDF2 RHCE RHCG RHD RHEB RHOBTB1 RHOBTB2
RHOBTB3 RHOC RHOF RHOG RHOQ RHOT2 RHOV RHPN2 RIBC2 RIC8B RICTOR RIF1 RILP RILPL1 RIMOC1 RIMS1 RIMS3 RIOK2 RIOX1 RIOX2 RIPK1 RIPK2 RIPOR1 RIPPLY2 RITA1
RLF RLIM RLN1 RMC1 RMDN1 RMDN2 RMDN3 RMI1 RMI2 RMND1 RMND5A RMND5B RMP64 RNASE4 RNASE7 RNASEH1 RNASEH2A RNASEH2B RNASEH2C RNASEK RNASEK-C17orf49 RNASET2 RND1 RNF103 RNF11
RNF113A RNF115 RNF121 RNF123 RNF125 RNF126 RNF13 RNF130 RNF135 RNF138 RNF144A RNF145 RNF146 RNF149 RNF152 RNF157 RNF166 RNF175 RNF181 RNF19A RNF19B RNF2 RNF207 RNF213 RNF216
RNF220 RNF227 RNF26 RNF32 RNF34 RNF38 RNF4 RNF41 RNF44 RNF5 RNF6 RNF8 RNFT1 RNFT2 RNH1 RNMT RNPC3 RNPEPL1 RO60 ROBO2 ROBO3 ROPN1L ROR1 RORA RORB
RP2 RPA1 RPA2 RPA3 RPAIN RPF1 RPF2 RPGRIP1 RPGRIP1L RPIA RPL10 RPL13 RPL14 RPL15 RPL21 RPL22 RPL23 RPL23A RPL26 RPL26L1 RPL27A RPL29 RPL31 RPL32 RPL36
RPL36A RPL36A-HNRNPH2 RPL36AL RPL37 RPL38 RPL5 RPL6 RPL7 RPL7A RPL7L1 RPLP2 RPN1 RPP14 RPP25 RPP38 RPP40 RPRD1B RPRD2 RPS10 RPS10-NUDT3 RPS11 RPS13 RPS19BP1 RPS20 RPS23
RPS24 RPS26 RPS29 RPS3 RPS3A RPS5 RPS6KA3 RPS6KA4 RPS6KA5 RPS6KB1 RPS6KC1 RPS6KL1 RPS7 RPS8 RPSA RPTOR RPUSD1 RRAD RRAGA RRAGC RRAGD RRAS2 RRBP1 RREB1 RRM1
RRM2B RRP1 RRP12 RRP15 RRP1B RRP36 RRP8 RRS1 RSAD1 RSAD2 RSBN1 RSL1D1 RSL24D1 RSPH1 RSPH14 RSPH3 RSRC1 RSRC2 RSRP1 RSU1 RTBDN RTEL1 RTEL1-TNFRSF6B RTF1 RTL1
RTL10 RTL6 RTL8A RTL8B RTL8C RTN1 RTN4R RTN4RL2 RUBCN RUBCNL RUFY1 RUFY2 RUMY1 RUNDC1 RUNX1 RUNX1T1 RUNX3 RUSC1 RUSC2 RUSF1 RWDD3 RXRA RXYLT1 RYBP RYK
S100A10 S100A14 S100A2 S100P S100PBP S100Z S1PR2 SAAL1 SAC3D1 SACK1A SACK1D SACK1F SAE1 SAGE1 SAMD10 SAMD11 SAMD13 SAMD3 SAMD4A SAMD4B SAMHD1 SAMM50 SAP30 SARAF SARM1
SART3 SASH1 SASS6 SAT1 SAT2 SATB2 SAV1 SAXO1 SAXO5 SAXO6 SAYSD1 SBDS SBF1 SBF2 SBNO1 SBNO2 SC5D SCAF11 SCAF4 SCAF8 SCAI SCAMP1 SCAMP2 SCAMP3 SCAMP5
SCAND1 SCAND3 SCAP SCAPER SCARB1 SCARB2 SCARF2 SCCPDH SCD5 SCFD2 SCG3 SCGB1A1 SCIN SCLT1 SCMH1 SCML2 SCN3B SCN5A SCNM1 SCNN1A SCNN1B SCO2 SCP2 SCRIB SCRN2
SCYL1 SCYL3 SDAD1 SDC1 SDC2 SDC3 SDF2L1 SDF4 SDHAF3 SDHAF4 SDHC SDHD SDK1 SDS SEC11C SEC14L1 SEC14L5 SEC16A SEC22B SEC22C SEC23IP SEC24A SEC24B SEC24D SEC31A
SEC61A1 SEC61G SEC63 SECISBP2 SEH1L SELENBP1 SELENON SELENOS SELPLG SEMA3B SEMA3D SEMA3F SEMA4F SEMA4G SEMA5B SEMA7A SENP2 SEPHS1 SEPHS2 SEPSECS SEPTIN10 SEPTIN11 SEPTIN2 SEPTIN4 SEPTIN5
SEPTIN7 SEPTIN8 SEPTIN9 SERBP1 SERGEF SERHL2 SERINC5 SERP1 SERPINB1 SERPINB6 SERPINE2 SERTAD1 SERTAD2 SERTAD3 SERTAD4 SESN1 SESTD1 SET SETD1A SETD4 SETD5 SETD6 SETD7 SETD9 SETDB1
SETMAR SETX SEZ6 SF1 SF3A2 SF3B1 SF3B3 SF3B5 SF3B6 SFI1 SFMBT1 SFMBT2 SFR1 SFSWAP SFT2D1 SFT2D2 SFT2D3 SGF29 SGK1 SGK3 SGMS1 SGO1 SGO2 SGPL1 SGPP1
SGSH SGSM1 SGSM2 SGTA SGTB SH2B1 SH2B2 SH2D5 SH2D6 SH2D7 SH3BGR SH3BGRL3 SH3BP1 SH3BP2 SH3BP5 SH3GL3 SH3KBP1 SH3PXD2B SH3RF2 SH3TC1 SH3YL1 SHARPIN SHB SHBG SHC1
SHC4 SHD SHF SHFL SHISA3 SHISA5 SHISAL2B SHLD1 SHLD2 SHMT1 SHMT2 SHPK SHPRH SHQ1 SHROOM1 SHROOM3 SHTN1 SIAH1 SIAH2 SIDT2 SIGIRR SIGLEC6 SIGMAR1 SIK2 SIK3
SIL1 SIMC1 SINHCAF SIPA1L3 SIRPB2 SIRT1 SIRT3 SIRT4 SIRT5 SIRT6 SIVA1 SIX2 SKA2 SKA3 SKIC3 SKIDA1 SKIL SKP1 SLAIN1 SLAMF6 SLBP SLC11A2 SLC12A2 SLC12A6 SLC12A7
SLC12A8 SLC12A9 SLC13A3 SLC15A4 SLC16A1 SLC16A13 SLC16A3 SLC16A6 SLC17A2 SLC17A5 SLC19A1 SLC1A5 SLC20A2 SLC22A11 SLC22A15 SLC22A23 SLC22A31 SLC22A4 SLC22A5 SLC24A1 SLC24A4 SLC25A10 SLC25A12 SLC25A13 SLC25A14
SLC25A18 SLC25A19 SLC25A21 SLC25A22 SLC25A23 SLC25A25 SLC25A26 SLC25A28 SLC25A29 SLC25A30 SLC25A32 SLC25A33 SLC25A36 SLC25A37 SLC25A39 SLC25A4 SLC25A40 SLC25A42 SLC25A43 SLC25A44 SLC25A46 SLC25A48 SLC25A5 SLC25A51 SLC25A53
SLC25A6 SLC26A11 SLC26A2 SLC26A4 SLC27A1 SLC27A3 SLC27A4 SLC27A5 SLC29A1 SLC2A13 SLC2A4 SLC2A5 SLC2A6 SLC2A8 SLC2A9 SLC30A4 SLC30A6 SLC30A7 SLC30A8 SLC30A9 SLC31A1 SLC31A2 SLC33A1 SLC33A2 SLC34A1
SLC35A3 SLC35A4 SLC35B1 SLC35B2 SLC35B3 SLC35B4 SLC35D1 SLC35D4 SLC35E1 SLC35E2B SLC35F2 SLC35F3 SLC35F5 SLC35F6 SLC35G1 SLC36A1 SLC36A3 SLC37A2 SLC38A1 SLC38A12 SLC38A6 SLC38A9 SLC39A11 SLC39A14 SLC39A3
SLC39A6 SLC39A7 SLC39A8 SLC39A9 SLC3A2 SLC40A1 SLC41A2 SLC43A1 SLC43A2 SLC44A1 SLC44A3 SLC46A1 SLC46A3 SLC49A4 SLC4A2 SLC50A1 SLC5A11 SLC5A3 SLC60A1 SLC60A2 SLC61A1 SLC66A1 SLC66A2 SLC66A3 SLC67A1
SLC67A1-AS SLC68A1 SLC6A12 SLC6A15 SLC6A16 SLC6A17 SLC6A4 SLC6A6 SLC71A3P SLC7A1 SLC7A5 SLC7A6 SLC7A6OS SLC7A7 SLC7A8 SLC8A1 SLC8A2 SLC8B1 SLC9A5 SLC9A8 SLC9B1 SLC9B2 SLCO1A2 SLCO2B1 SLCO4A1
SLCO4C1 SLCO5A1 SLF1 SLF2 SLX9 SMAD1 SMAD2 SMAD3 SMAD4 SMAD5 SMAD7 SMAP1 SMAP2 SMARCA1 SMARCA4 SMARCAD1 SMARCAL1 SMARCC1 SMARCD1 SMARCD3 SMC1B SMC2 SMC3 SMC5 SMCHD1
SMCO4 SMDT1 SMG1 SMG6 SMG7 SMG8 SMG9 SMIM1 SMIM10L2A SMIM10L2B SMIM12 SMIM13 SMIM14 SMIM15 SMIM19 SMIM26 SMIM30 SMIM7 SMKR1 SMPD1 SMPD2 SMPDL3A SMPDL3B SMS SMTN
SMUG1 SMURF2 SMYD3 SMYD4 SNAI1 SNAI2 SNAI3 SNAP23 SNAP25 SNAP29 SNAP47 SNAP91 SNAPC3 SNCA SND1 SNF8 SNIP1 SNN SNRK SNRNP200 SNRNP27 SNRNP40 SNRNP48 SNRPA SNRPB
SNRPB2 SNRPC SNRPD1 SNRPD2 SNRPD3 SNRPE SNRPG SNTA1 SNTB1 SNTB2 SNU13 SNUPN SNX1 SNX12 SNX13 SNX15 SNX16 SNX18 SNX19 SNX21 SNX24 SNX25 SNX32 SNX5 SNX8
SNX9 SOAT1 SOCS2 SOCS3 SOCS4 SOCS5 SOCS6 SOCS7 SOD1 SOD2 SOHLH2 SON SORBS1 SORBS3 SORD SOS1 SOST SOWAHC SOWAHD SOX6 SOX7 SP1 SP3 SP4 SP5
SP7 SP8 SP9 SPACA5 SPACA9 SPAG1 SPAG4 SPAG5 SPAG7 SPAG9 SPART SPATA20 SPATA24 SPATA2L SPATA33 SPATA4 SPATS2 SPC24 SPC25 SPCS1 SPCS2 SPDYC SPECC1 SPEG SPG11
SPG21 SPG7 SPHK1 SPIDR SPIN1 SPIN2B SPINDOC SPINT2 SPIRE2 SPMIP6 SPMIP8 SPNS1 SPO11 SPOCD1 SPOCK1 SPOP SPOPL SPOUT1 SPPL2A SPPL3 SPRED1 SPRED2 SPRED3 SPRING SPRR2A
SPRTN SPRY2 SPRYD4 SPSB3 SPSB4 SPTAN1 SPTB SPTBN1 SPTBN4 SPTLC2 SPTSSB SPTY2D1 SQLE SQSTM1 SRC SRCIN1 SREBF1 SRF SRFBP1 SRGAP1 SRGAP2 SRGAP3 SRI SRM SRP19
SRP68 SRP72 SRP9 SRPK1 SRPK2 SRPRB SRRM1 SRRM2 SRRT SRSF1 SRSF11 SRSF2 SRSF3 SRSF5 SRSF7 SRSF8 SSBP2 SSBP3 SSBP4 SSC4D SSH1 SSPOP SSR1 SSR3 SSR4
SSX1 SSX5 SSX7 ST20 ST3GAL1 ST3GAL2 ST3GAL3 ST3GAL5 ST6GAL1 ST6GALNAC1 ST6GALNAC2 ST6GALNAC3 ST7 ST7L STAB1 STAG3 STAMBP STAP2 STARD10 STARD13 STARD3NL STARD5 STARD7 STARD8 STARD9
STAT1 STAT3 STAT5B STAT6 STAU1 STAU2 STC2 STEAP1 STEAP1B STEAP2 STEEP1 STIM1 STIMATE STIMATE-MUSTN1 STIP1 STK10 STK11 STK24 STK25 STK3 STK32B STK32C STK33 STK35 STK38L
STKLD1 STMN1 STMN3 STMP1 STN1 STOM STON2 STOX1 STRADA STRAP STRBP STRIP2 STRN STT3B STUB1 STUM STX11 STX16 STX16-NPEPL1 STX17 STX18 STX1A STX1B STX2 STX4
STX7 STX8 STXBP1 STXBP2 STXBP3 STXBP5L STYK1 STYXL1 SUCLG1 SUGCT SUGP1 SUGP2 SUGT1 SULF2 SULT1C2 SULT4A1 SULT6B1 SUMF1 SUMO3 SUN2 SUN3 SUPT16H SUPT3H SUPT4H1 SUPT5H
SUPV3L1 SURF4 SURF6 SUSD3 SUSD4 SUV39H2 SUZ12 SVEP1 SYBU SYCE1 SYCE1L SYCE2 SYCE3 SYCP1 SYCP2 SYCP2L SYDE2 SYK SYMPK SYN1 SYN3 SYNCRIP SYNGAP1 SYNGR2 SYNGR3
SYNGR4 SYNJ1 SYNJ2 SYNJ2BP SYNJ2BP-COX16 SYNM SYNRG SYP SYT10 SYT12 SYT14 SYT17 SYT2 SYT5 SYT7 SYTL1 SYVN1 SZRD1 SZT2 TAB2 TAC1 TACC1 TACC3 TADA1 TADA2B
TADA3 TAF1 TAF10 TAF12 TAF13 TAF1B TAF1C TAF2 TAF3 TAF4B TAF5L TAF6L TAF7 TAF9 TAF9B TAFAZZIN TAGLN2 TAL1 TALDO1 TAMALIN TANGO2 TAOK2 TAOK3 TAP1 TAP2
TAPBPL TARBP2 TARS1 TARS2 TARS3 TAS1R1 TASOR TASOR2 TASP1 TATDN2 TBC1D1 TBC1D10A TBC1D12 TBC1D13 TBC1D14 TBC1D15 TBC1D16 TBC1D17 TBC1D2 TBC1D20 TBC1D23 TBC1D24 TBC1D25 TBC1D30 TBC1D32
TBC1D4 TBC1D7 TBC1D9B TBCA TBCB TBCD TBCE TBCEL TBK1 TBKBP1 TBL1X TBL3 TBR1 TBX1 TBX10 TBX15 TBX18 TBX20 TBX6 TBXAS1 TCAIM TCEA1 TCEA2 TCEAL8 TCEAL9
TCEANC TCEANC2 TCERG1 TCF12 TCF15 TCF19 TCF24 TCF25 TCF3 TCF4 TCF7 TCFL5 TCHP TCIRG1 TCL1B TCP1 TCP10L TCP11 TCP11L1 TCTN2 TDG TDH TDP1 TDP2 TDRD15
TDRD3 TDRD5 TDRKH TDRP TEAD1 TEAD3 TEAD4 TEC TECPR1 TECR TEDC1 TEDC2 TEF TEKT3 TELO2 TENM3 TENT2 TENT4A TENT5A TEPSIN TERF1 TERF2IP TES TESK2 TESMIN
TET1 TET2 TET3 TEX10 TEX101 TEX11 TEX14 TEX15 TEX19 TEX2 TEX22 TEX29 TEX30 TEX38 TEX55 TEX9 TFAM TFAP2A TFAP2C TFB1M TFDP1 TFDP2 TFE3 TFG TFPT
TFRC TGFB1 TGFB2 TGFB3 TGFBR3 TGFBRAP1 TGIF1 TGIF2 TGIF2-RAB5IF TGOLN2 THADA THAP1 THAP10 THAP12 THAP5 THAP7 THAP8 THAP9 THBS3 THBS4 THEM6 THG1L THNSL1 THOC1 THOC2
THOC5 THOC6 THOC7 THOP1 THRA THSD4 THUMPD2 THUMPD3 TIAL1 TIAM1 TICAM2 TIFA TIGAR TIGD1 TIGD2 TIGD3 TIGD5 TIGD7 TIMELESS TIMM13 TIMM17B TIMM21 TIMM22 TIMM23 TIMM23B
TIMM29 TIMM44 TIMM8A TIMM9 TINF2 TIPE1 TIPIN TIPRL TJP1 TK1 TK2 TKT TKTL2 TLCD1 TLCD3A TLCD3B TLE2 TLE3 TLE5 TLE6 TLK1 TLL1 TLL2 TLN1 TLNRD1
TLR1 TM2D1 TM2D3 TM7SF2 TM7SF3 TM9SF1 TM9SF3 TM9SF4 TMA16 TMA7 TMBIM1 TMBIM6 TMC4 TMC7 TMC8 TMCC1 TMCC2 TMCO1 TMCO4 TMCO6 TMED1 TMED10 TMED3 TMED5 TMED7
TMEFF1 TMEM101 TMEM106B TMEM106C TMEM108 TMEM116 TMEM117 TMEM121 TMEM123 TMEM126A TMEM129 TMEM131L TMEM132A TMEM132E TMEM135 TMEM138 TMEM141 TMEM143 TMEM14B TMEM14C TMEM150B TMEM158 TMEM161A TMEM161B TMEM164
TMEM165 TMEM167B TMEM17 TMEM170B TMEM179 TMEM18 TMEM181 TMEM183A TMEM184C TMEM185A TMEM186 TMEM187 TMEM191B TMEM191C TMEM192 TMEM200A TMEM205 TMEM208 TMEM216 TMEM218 TMEM219 TMEM222 TMEM229A TMEM230 TMEM231
TMEM232 TMEM234 TMEM235 TMEM237 TMEM243 TMEM247 TMEM248 TMEM25 TMEM250 TMEM255B TMEM258 TMEM259 TMEM263 TMEM266 TMEM268 TMEM270 TMEM272 TMEM273 TMEM38A TMEM39A TMEM40 TMEM42 TMEM44 TMEM50A TMEM50B
TMEM52 TMEM53 TMEM59 TMEM59L TMEM62 TMEM63B TMEM64 TMEM65 TMEM70 TMEM80 TMEM87A TMEM87B TMEM9 TMEM91 TMEM97 TMEM9B TMIGD3 TMLHE TMOD1 TMSB10 TMT1B TMTC1 TMTC3 TMUB1 TMX3
TMX4 TNC TNFAIP3 TNFAIP8 TNFRSF10A TNFRSF10B TNFRSF10C TNFRSF14 TNFRSF17 TNFRSF19 TNFRSF1B TNFRSF21 TNFRSF4 TNFRSF8 TNFSF10 TNFSF9 TNIP2 TNK2 TNKS TNKS2 TNNC1 TNNC2 TNNI3 TNPO1 TNPO2
TNRC6B TNS1 TNXB TOB1 TOGARAM1 TOLLIP TOM1L2 TOMM20 TOMM20L TOMM22 TOMM34 TOMM40L TOMM5 TOMM7 TOMM70 TONSL TOP1 TOP1MT TOP6BL TOPORS TOR1A TOR1AIP1 TOR1AIP2 TOR1B TOR4A
TOX2 TP53 TP53BP1 TP53I13 TP53TG5 TP73 TPD52 TPD52L1 TPD52L2 TPD52L3 TPGS2 TPI1 TPK1 TPM3 TPPP TPRA1 TPST1 TPX2 TRA2A TRA2B TRABD2A TRADD TRAF2 TRAF3IP2 TRAF4
TRAF5 TRAFD1 TRAJ7 TRAM1 TRAM2 TRAP1 TRAPPC12 TRAPPC2 TRAPPC2B TRAPPC6A TRAPPC6B TRAPPC8 TRAPPC9 TRAV18 TRDMT1 TRERF1 TREX1 TRIAP1 TRIB1 TRIB3 TRIM11 TRIM13 TRIM14 TRIM2 TRIM26
TRIM28 TRIM29 TRIM3 TRIM32 TRIM33 TRIM35 TRIM36 TRIM37 TRIM39 TRIM41 TRIM44 TRIM45 TRIM47 TRIM59 TRIM63 TRIM65 TRIM67 TRIM7 TRIM8 TRIM9 TRIO TRIP10 TRIP12 TRIP13 TRIP4
TRIP6 TRIQK TRMT10B TRMT10C TRMT13 TRMT2A TRMT2B TRMT5 TRMT6 TRMT61A TRMT61B TRMT9B TRNAU1AP TRNP1 TRPC3 TRPC4AP TRPM4 TRPM7 TRPV2 TRPV3 TRUB1 TRUB2 TSACC TSC1 TSC2
TSC22D1 TSC22D2 TSEN15 TSEN34 TSEN54 TSFM TSGA10 TSHR TSKU TSLIG1 TSLIG3A TSLIG3B TSLIG3C TSN TSNARE1 TSNAX TSNAX-DISC1 TSNAXIP1 TSPAN12 TSPAN14 TSPAN4 TSPAN5 TSPAN7 TSPAN9 TSPO
TSPYL6 TSR2 TSR3 TSSK3 TSSK6 TTBK2 TTC1 TTC12 TTC14 TTC17 TTC19 TTC21B TTC23 TTC28 TTC3 TTC32 TTC33 TTC39A TTC39B TTC9 TTC9C TTI1 TTI2 TTK TTL
TTLL1 TTLL12 TTLL13 TTLL4 TTLL7 TTPAL TTYH3 TUBA1A TUBA1B TUBA3C TUBA4A TUBB2A TUBB2B TUBB4A TUBB4B TUBD1 TUBG1 TUBGCP2 TUBGCP3 TUBGCP6 TULP3 TULP4 TUSC3 TUT4 TUT7
TVP23A TVP23B TWNK TWSG1 TXLNA TXN TXNDC12 TXNDC16 TXNDC17 TXNDC5 TXNIP TXNL4A TXNRD1 TXNRD3 TYK2 TYRO3 TYW1 TYW5 U2AF1L4 U2AF2 U2SURP UACA UAP1 UBA1 UBA3
UBAC1 UBAC2 UBAP2 UBAP2L UBC UBE2B UBE2C UBE2D1 UBE2D2 UBE2D3 UBE2D4 UBE2E1 UBE2E3 UBE2G2 UBE2I UBE2J2 UBE2K UBE2L5 UBE2M UBE2O UBE2Q1 UBE2Q2 UBE2R2 UBE2S UBE2V1
UBE2V2 UBE3A UBE3C UBE3D UBFD1 UBIAD1 UBL4A UBLCP1 UBP1 UBQLN1 UBR2 UBR4 UBR5 UBR7 UBTD2 UBTF UBXN1 UBXN2A UBXN6 UCHL3 UCHL5 UCKL1 UCP2 UCP3 UEVLD
UFC1 UFD1 UFM1 UFSP1 UFSP2 UGGT1 UGGT2 UGT8 UHRF2 ULBP1 ULBP2 ULK3 ULK4 UMPS UNC119 UNC119B UNC13D UNC5B UNC79 UNC93B1 UNG UNK UNKL UPB1 UPF1
UPF2 UPF3A UPF3B UPK3BL1 UPP1 UQCC1 UQCC2 UQCC4 UQCC5 UQCC6 UQCR11 UQCRB UQCRFS1 UQCRH UQCRQ URB1 URB2 URGCP URGCP-MRPS24 URI1 UROD USF1 USF2 USH1G USHBP1
USP1 USP10 USP11 USP13 USP14 USP2 USP20 USP21 USP22 USP25 USP27X USP28 USP3 USP30 USP31 USP32 USP37 USP38 USP39 USP4 USP40 USP44 USP49 USP5 USP51
USP53 USP54 USP6NL USP9X UTP11 UTP14A UTP20 UTP25 UTP3 UTP4 UVRAG UVSSA UXS1 UXT VAC14 VAMP1 VAMP3 VAMP7 VANGL1 VARS1 VARS2 VASH1 VASH2 VASP VAV2
VCF2 VCL VCPKMT VDAC2 VDAC3 VEGFA VEGFB VEPH1 VEZF1 VEZT VGF VGLL2 VGLL3 VGLL4 VHL VILL VIM VKORC1 VLDLR VMA12 VMA21 VMAC VOPP1 VPS13C VPS13D
VPS16 VPS18 VPS26B VPS26C VPS29 VPS36 VPS37B VPS37D VPS41 VPS45 VPS4A VPS4B VPS50 VPS54 VPS72 VPS8 VPS9D1 VRK1 VRK3 VSIG10 VSIG10L VSIR VSNL1 VSTM4 VTA1
VWA1 VWA7 VWA8 WAC WAPL WAS WASF1 WASF3 WASHC2A WASHC2C WASHC4 WASHC5 WBP1 WBP1L WBP2 WBP4 WDFY1 WDHD1 WDR1 WDR12 WDR13 WDR18 WDR19 WDR24 WDR26
WDR3 WDR31 WDR35 WDR36 WDR37 WDR43 WDR45 WDR46 WDR5 WDR53 WDR54 WDR6 WDR62 WDR70 WDR74 WDR76 WDR81 WDR89 WDR90 WDR91 WDSUB1 WDTC1 WFS1 WHAMM WHR1
WHRN WIPF1 WIPF2 WIPI1 WIPI2 WIZ WNK2 WNK3 WNT1 WNT10A WNT10B WNT11 WNT2B WNT3 WNT5B WNT9B WRAP53 WRAP73 WRNIP1 WSCD2 WT1 WTAP WWC2 WWOX WWP2
XAB2 XAGE5 XBP1 XKR6 XKR9 XPNPEP1 XPO1 XPO4 XPO6 XPO7 XPOT XRCC2 XRCC3 XRCC5 XRCC6 XRN1 XRN2 XRRA1 XTBD1 XXYLT1 XYLB XYLT2 YAF2 YAP1 YARS1
YBEY YBX1 YBX2 YES1 YIF1A YIPF2 YIPF4 YIPF6 YOD1 YPEL1 YPEL2 YPEL3 YPEL5 YTHDC1 YTHDC2 YTHDF1 YWHAH YWHAQ YWHAZ ZAR1L ZBED1 ZBED11 ZBED3 ZBED6 ZBED8
ZBTB10 ZBTB14 ZBTB17 ZBTB2 ZBTB24 ZBTB25 ZBTB3 ZBTB32 ZBTB33 ZBTB35 ZBTB38 ZBTB4 ZBTB41 ZBTB44 ZBTB46 ZBTB48 ZBTB49 ZBTB7B ZBTB8A ZBTB9 ZC2HC1C ZC3H10 ZC3H11A ZC3H12A ZC3H12C
ZC3H12D ZC3H13 ZC3H14 ZC3H18 ZC3H6 ZC3H7A ZC3H7B ZC3HC1 ZCCHC12 ZCCHC17 ZCCHC18 ZCCHC2 ZCCHC24 ZCCHC4 ZCCHC7 ZCCHC9 ZCRB1 ZCWPW1 ZCWPW2 ZDBF2 ZDHHC14 ZDHHC18 ZDHHC21 ZDHHC22 ZDHHC23
ZDHHC24 ZDHHC5 ZDHHC7 ZEB2 ZFAND3 ZFAND4 ZFAND5 ZFAND6 ZFHX3 ZFP14 ZFP30 ZFP36L1 ZFP36L2 ZFP41 ZFP64 ZFP69 ZFP69B ZFP90 ZFP91 ZFP91-CNTF ZFPM1 ZFPM2 ZFR ZFR2 ZFTRAF1
ZFYVE1 ZFYVE21 ZFYVE27 ZFYVE28 ZFYVE9 ZGPAT ZHX1 ZHX1-C8orf76 ZHX3 ZIC2 ZIC3 ZIC5 ZIK1 ZKSCAN2 ZKSCAN8 ZMAT1 ZMAT3 ZMIZ1 ZMIZ2 ZMYM4 ZMYM6 ZMYND11 ZMYND12 ZMYND15 ZMYND19
ZMYND8 ZNF10 ZNF101 ZNF106 ZNF107 ZNF112 ZNF121 ZNF133 ZNF134 ZNF138 ZNF14 ZNF140 ZNF143 ZNF146 ZNF148 ZNF155 ZNF16 ZNF174 ZNF177 ZNF18 ZNF180 ZNF182 ZNF19 ZNF195 ZNF2
ZNF200 ZNF202 ZNF214 ZNF219 ZNF221 ZNF223 ZNF225 ZNF226 ZNF229 ZNF232 ZNF234 ZNF236 ZNF239 ZNF24 ZNF248 ZNF250 ZNF253 ZNF256 ZNF26 ZNF260 ZNF263 ZNF264 ZNF268 ZNF273 ZNF274
ZNF275 ZNF276 ZNF28 ZNF280B ZNF280C ZNF280D ZNF281 ZNF283 ZNF284 ZNF285 ZNF286A ZNF286B ZNF292 ZNF296 ZNF3 ZNF300 ZNF304 ZNF311 ZNF316 ZNF32 ZNF324B ZNF326 ZNF329 ZNF331 ZNF345
ZNF354A ZNF354B ZNF354C ZNF365 ZNF367 ZNF37A ZNF385A ZNF391 ZNF394 ZNF395 ZNF396 ZNF404 ZNF407 ZNF41 ZNF410 ZNF417 ZNF420 ZNF423 ZNF425 ZNF426 ZNF438 ZNF442 ZNF443 ZNF444 ZNF45
ZNF451 ZNF460 ZNF462 ZNF467 ZNF470 ZNF473 ZNF48 ZNF483 ZNF485 ZNF487 ZNF490 ZNF493 ZNF496 ZNF500 ZNF502 ZNF507 ZNF510 ZNF511 ZNF511-PRAP1 ZNF513 ZNF514 ZNF518A ZNF521 ZNF526 ZNF527
ZNF529 ZNF530 ZNF546 ZNF547 ZNF549 ZNF551 ZNF554 ZNF555 ZNF565 ZNF566 ZNF57 ZNF574 ZNF579 ZNF580 ZNF581 ZNF582 ZNF584 ZNF585A ZNF585B ZNF586 ZNF587 ZNF589 ZNF592 ZNF594 ZNF596
ZNF597 ZNF598 ZNF600 ZNF605 ZNF606 ZNF607 ZNF609 ZNF611 ZNF613 ZNF614 ZNF616 ZNF621 ZNF628 ZNF638 ZNF639 ZNF644 ZNF649 ZNF653 ZNF654 ZNF658 ZNF667 ZNF669 ZNF670 ZNF670-ZNF695 ZNF671
ZNF687 ZNF69 ZNF691 ZNF692 ZNF696 ZNF7 ZNF70 ZNF701 ZNF703 ZNF704 ZNF706 ZNF707 ZNF710 ZNF717 ZNF721 ZNF728 ZNF736 ZNF74 ZNF740 ZNF746 ZNF747 ZNF749 ZNF75A ZNF76 ZNF768
ZNF77 ZNF770 ZNF771 ZNF774 ZNF775 ZNF782 ZNF783 ZNF784 ZNF785 ZNF786 ZNF790 ZNF8 ZNF805 ZNF821 ZNF83 ZNF830 ZNF84 ZNF843 ZNF846 ZNF852 ZNF865 ZNF875 ZNF878 ZNF879 ZNF880
ZNF891 ZNFX1 ZNHIT1 ZNHIT3 ZNRD2 ZNRF2 ZNRF3 ZP1 ZPR1 ZRANB3 ZSCAN10 ZSCAN12 ZSCAN2 ZSCAN21 ZSCAN26 ZSCAN29 ZSCAN30 ZSCAN32 ZSCAN9 ZSWIM2 ZSWIM7 ZSWIM8 ZWINT ZYX ZZZ3
